paralytic ileus
Homo sapiens, Rat Genome Database disease ontology annotations

Identifier: DOID:8442
Parent terms: is a ileus
Evidence codes: IAGP association of genotype and phenotype

Genes annotated directly (1):
- MOCS2 (molybdenum cofactor synthesis 2): IAGP from ClinVar PMID:10053004
